microRNA set: WDR5
Species: Homo sapiens
Database: miEAA, miRTarBase mature

microRNAs (7):
hsa-miR-30c-5p, hsa-miR-3189-5p, hsa-miR-4758-3p, hsa-miR-484, hsa-miR-5699-5p, hsa-miR-615-3p, hsa-miR-6865-3p
